Organism: Mus musculus
Source: MSigDB 2026.2.Mm, Mammalian Phenotype Ontology

Members (119):
Acvr2b, Akap9, Arl4d, Asap1, Aspa, Asxl1, Asxl2, Axin1, Bmi1, Bmp7, Brdt, Chd7, Col2a1, Cpap, Dact1, Dchs1, Dll1, Dll3, Dmrt2, Dnmt3b, Dscc1, Dusp4, E2f6, Efna1, Fat4,
Fbn1, Fgfr1, Fgfr3, Fkbp8, Fst, Gdf11, Gnai3, Gsk3a, Gt(ROSA)26Sor, Hotair, Hoxa10, Hoxa11, Hoxa5, Hoxa9, Hoxc10, Hoxc9, Hoxd11, Hoxd8, Hoxd9, Igf2, Jarid2, Kat2a, Kmt2a, Kmt5b, Lasp1,
Lfng, Lrp5, Lrp6, Mecom, Mesp2, Mir196a-2, Mir196b, Mta1, Mtf2, Nacc1, Ndc1, Ndrg2, Nkx3-2, Noto, Nrarp, Pax1, Pbxip1, Pcgf2, Pgap1, Phc1, Phc2, Phf20, Pik3cb, Pnn, Poc1a,
Polr1e, Ppp5c, Psen1, Psip1, Pyy, Qrfpr, R3hdm1, Rab33b, Rara, Rbm22, Ror2, Rpl24, Rpl38, Rps7, Scube3, Sf3b1, Sf3b4, Sgo1, Slc35a3, Slc6a5, Smarcad1, Sost, Sox11, Sp8, Spns2,
Spp1, Stx8, Suz12, Tacc3, Tapt1, Tasp1, Tbx18, Tbx6, Tert, Tfap4, Tm4sf19, Twsg1, Usp14, Usp42, Wbp11, Wnt3a, Zbtb16, Zbtb40, Zmpste24

Gene list: MP_ABNORMAL_LUMBAR_VERTEBRAE_MORPHOLOGY
any structural anomaly of any or all of the six bony segments of the spine located anterior to the sacral vertebrae and posterior to the thoracic vertebrae
Exact source: MP:0003049
